# isothermal tracking behavior variant WBPhenotype:0000478

Organism: Caenorhabditis elegans
Source: WormEnrichr library Phenotypes WormBase 2018
Set type: genes associated with a phenotype

Genes (24):
- cng-3 (Cyclic nucleotide-binding domain-containing protein)
- crh-1 (CREB homolog crh-1)
- dgk-2 (DAGKc domain-containing protein;Diacylglycerol kinase)
- dhs-4 (Short-chain dehydrogenase/reductase 3)
- eat-16 (RGS domain-containing protein;Regulator of G-protein signaling 7)
- eat-4 (Major facilitator superfamily (MFS) profile domain-containing protein;putative vesicular glutamate transporter eat-4)
- egl-8 (1-phosphatidylinositol 4,5-bisphosphate phosphodiesterase;1-phosphatidylinositol 4,5-bisphosphate phosphodiesterase beta egl-8;Phosphoinositide phospholipase C)
- F43D9.8 (ncRNA)
- fem-2 (Protein phosphatase fem-2)
- gpx-7 (Glutathione peroxidase)
- hsp-16.41 (Heat shock protein Hsp-16.41)
- klp-18 (Kinesin motor domain-containing protein)
- lnp-1 (Endoplasmic reticulum junction formation protein lunapark;Endoplasmic reticulum junction formation protein lunapark-1)
- maco-1 (Macoilin)
- nlg-1 (Carboxylesterase type B domain-containing protein;Neuroligin-1)
- npr-34 (G-protein coupled receptors family 1 profile domain-containing protein)
- odr-3 (Guanine nucleotide-binding protein alpha-17 subunit)
- sip-1 (Stress-induced protein 1)
- srtx-1 (G-protein coupled receptors family 1 profile domain-containing protein)
- tax-2 (Cyclic nucleotide-binding domain-containing protein)
- tax-4 (Cyclic nucleotide-gated channel)
- tpa-1 (Protein kinase C-like 1)
- trpa-1 (Ion transport domain-containing protein;Transient receptor potential cation channel subfamily A member 1 homolog)
- ttx-7 (Inositol monophosphatase ttx-7)
